Conventional dendritic cell(cDC), Bone marrow
Mus musculus, CellMarker 2.0

Cell Ontology: CL:0000990
Papers: Tuning the Tumor Myeloid Microenvironment to Fight Cancer. Frontiers in immunology 2019 (PMID 31402908) | Monocytes and Monocyte-Derived Antigen-Presenting Cells Have Distinct Gene Signatures in Experimental Model of Multiple Sclerosis. Frontiers in immunology 2019 (PMID 31849962)
Tissue: Bone marrow
Condition: normal

Marker genes (11):
- CD8α: review (PMID 31402908)
- Xcr1 (chemokine (C motif) receptor 1): review (PMID 31402908)
- Clec9a (C-type lectin domain family 9, member a): review (PMID 31402908)
- Itgam (integrin alpha M): review (PMID 31402908)
- SIRPα: review (PMID 31402908)
- H2 (histocompatibility-2, MHC): review (PMID 31402908)
- Cd24a (CD24a antigen): review (PMID 31402908)
- Flt3 (FMS-like tyrosine kinase 3): review (PMID 31402908)
- Itgae (integrin alpha E, epithelial-associated): reported as CD103; review (PMID 31402908)
- Itgax (integrin alpha X): review (PMID 31402908)
- Zbtb46 (zinc finger and BTB domain containing 46): experiment (PMID 31849962)
